Transcription factor: GLI2 (GLI family zinc finger 2)
Species: Homo sapiens
Database: ChEA3 tissue library, all tissues
Content: genes co-expressed with the factor in samples of this tissue

Co-expressed genes (300):
FGFR1, FZD7, SALL2, TEAD2, ZIC5, SFRP1, LIN28A, LRRN1, VRTN, SEPHS1, FZD2, TCF7L1, MYH10, CACHD1, ADAMTS7, RCOR2, VANGL2, SEMA6A, ZNF423, GPC4, IGF2BP1, CECR2, USP44, SALL1, GPR176,
TRIM71, HMGA2, GLI3, PHC1, IGF2BP3, ZSCAN10, HIP1, LARP7, CYP2S1, ADGRL2, SERPINH1, TIMELESS, PODXL, SLC7A3, MFGE8, SOX2, SMO, SPATA8, SEPTIN11, CTBP2, NASP, PXDN, SMARCC1, DBN1, SLC16A1,
WWC2, DNMT3B, NLGN4X, NT5DC2, SH3PXD2B, POU5F1B, KIRREL1, CBX1, C13orf42, FBN3, CBX2, POLR3G, PRDM14, NFATC4, FGFBP3, CLDN6, TENM3, KNOP1, L1TD1, NDUFA9P1, NCOA2, HNRNPA1, IGF2BP2, NLN, TERF1,
NUCKS1, RBPMS2, ZNF462, TCF7L2, CNMD, MFAP2, POU5F1, NXN, HES3, RCC2, FERMT2, GULP1, GPX8, ENAH, SH3BP4, PSAT1, LOC102724560, RP11-486M3.3, FSTL1, RAI14, FZD3, PSIP1, VCL, HMGB3, SFRP2,
FKBP10, FOXD3, HNRNPD, JADE1, LRRK1, TEAD1, JARID2, NLGN2, ZNF561, ZIC2, JAM3, ZFP42, MSH2, PTK7, IPO5, TET1, PTPRS, GINS4, KIF15, PAICS, HHLA1, XRCC5, ZNF219, APELA, PAWR,
CSRP2, DCAF16, CKAP4, ZNF532, TUBB, MDK, TMEM97, HNRNPA0, PSRC1, GJC1, ANOS1, VASH2, RBPMS, ABHD12B, ZNF618, CDH2, SEPTIN2, COL26A1, PCDH18, SCARF2, BNIP3P40, TRIM24, NAV2, EFS, COL5A1,
FRAS1, ARMCX2, LLGL1, HOMER1, PTPRG, RP11-240B13.2, CENPV, PIMREG, RPL39L, COL1A1, QSER1, HELLS, EPHA1, ZNF286A, TENT5B, SNRPF, IGDCC3, ZIC3, EIF2AK4, KIF4A, PFAS, SELENON, LRP6, KHDRBS1, MEX3D,
NR6A1, PHC1P1, ILF3, PLEKHG4B, ADH5, MAD2L2, LAMC1, IPO9, LAPTM4B, BCAT1, AUTS2, MRC2, LIN28B, SLIRP, CBX5, HSPE1, CHD7, SLC25A6P3, SOX21, SOX1, MTA3, ARID3B, AIF1L, BCL9, PARP1,
SALL3, LOXL2, COL5A2, TCF3, SDK2, TEAD3, FIGN, CA14, NKAIN1, ARHGEF40, NINL, DPYSL3, NEO1, PRPS1, RAB34, IL17RD, LDHB, PHGDH, CDC25A, SPRED1, MARCKSL1, NOTCH3, BEX3, CD24, COL4A6,
EXTL2, KIF26A, BOC, LMNB2, WASF3, PCGF2, ZNF738, ERVMER34-1, UGP2, AASS, MEST, NIPSNAP1, FGD1, RCN1, FSCN1, CTB-50L17.2, SOX3, KIF7, MRPS21P7, FGF2, ALDH7A1, FBXL7, FKBP3, MAGI1, KLHL23,
CALD1, TMEFF1, ABL1, MID1, SINHCAF, TCOF1, RRAS2, IGFBP2, PTCH1, TMEM47, IGDCC4, TOP2A, DPPA4, CNTFR, AKIRIN1, ID3, FADS2, TAGLN, BEND3, NONO, ADAMTS19, ANKS1A, CDK2AP1, EPHB2, RAD54L,
TBC1D16, PDLIM7, THY1, HNRNPA2B1, SNRPD1, ADAMTS12, CRIPTO, DCHS1, GTSE1, UBE2C, NES, ZMYM3, CLSPN, COL11A1, CALU, ROBO1, RPL3P3, MEGF10, MIS18A, CENPU, DNA2, SPINDOC, AGPAT4, MLLT10, EFEMP2
